Phenotype: increased tumor necrosis factor receptor superfamily member 11b level
Species: Mus musculus
Database: Mouse Genome Informatics, Mammalian Phenotype annotations of single-gene genotypes
Description: increase in the amount of tumor necrosis factor receptor superfamily member 11b protein
Identifier: MP:0021032
Synonyms: elevated osteoprotegerin level; increased Opg level; increased Tnfrsf11b level
Parent terms: is a increased protein level; is a abnormal tumor necrosis factor receptor superfamily member 11b level

Genes whose perturbation gives this phenotype (2):
- Tnfaip3 (tumor necrosis factor, alpha-induced protein 3): Tnfaip3<m1Apb>/Tnfaip3<m1Apb> PMID:35464428
- F2r (coagulation factor II thrombin receptor): F2r<tm1Ajc>/F2r<tm1Ajc> PMID:25460576
